Compounds and their targets, Probes & Drugs
Organism: Homo sapiens

L-709780: ITGA2B (biochemical pActivity 6.96); ITGB3 (biochemical pActivity 6.96); ITGA2 (biochemical pActivity 7.6)
ICX5600143: ITGA2B (biochemical pActivity 6.98); ITGB3 (biochemical pActivity 6.98)
ICX5600142: ITGA2B (biochemical pActivity 7.0); ITGB3 (biochemical pActivity 7.0)
FK-633: ITGA2B (biochemical pActivity 7.0); ITGB3 (biochemical pActivity 7.0)
L-703014: ITGA2B (biochemical pActivity 7.03); ITGB3 (biochemical pActivity 7.03)
FRADAFIBAN: ITGA2B (biochemical pActivity 7.1); ITGB3 (biochemical pActivity 7.1)
TP-9201: ITGA2B (biochemical pActivity 7.1); ITGB3 (biochemical pActivity 7.1)
ICX5608929: ITGA2B (biochemical pActivity 7.12); ITGB3 (biochemical pActivity 7.12)
SC-52012: ITGA2B (biochemical pActivity 7.14); ITGB3 (biochemical pActivity 7.14)
G-4120: ITGA2B (biochemical pActivity 7.16); ITGB3 (biochemical pActivity 7.16)
SC-54701A: ITGA2B (biochemical pActivity 7.17); ITGB3 (biochemical pActivity 7.17)
SIBRAFIBAN: ITGA2B (biochemical pActivity 7.22); ITGB3 (biochemical pActivity 7.22)
ICX5600144: ITGA2B (biochemical pActivity 7.28); ITGB3 (biochemical pActivity 7.28)
Alnidofibatide: ITGA2B (biochemical pActivity 7.28); ITGB3 (biochemical pActivity 7.28)
SR 121566: ITGA2B (biochemical pActivity 7.3); ITGB3 (biochemical pActivity 7.3)
ZD-2486: ITGA2B (biochemical pActivity 7.3); ITGB3 (biochemical pActivity 7.3)
TAK-029: ITGA2B (biochemical pActivity 7.47); ITGB3 (biochemical pActivity 7.47)
L-734217: ITGA2B (biochemical pActivity 7.5); ITGB3 (biochemical pActivity 7.5)
Ro-43-5054: ITGA2B (biochemical pActivity 7.52); ITGB3 (biochemical pActivity 7.52)
DMP-802: ITGA2B (biochemical pActivity 7.54); ITGB3 (biochemical pActivity 7.54)
LOTRAFIBAN: ITGA2B (biochemical pActivity 7.55); ITGB3 (biochemical pActivity 7.55)
RGD-039: ITGA2B (biochemical pActivity 7.68); ITGB3 (biochemical pActivity 7.68)
L-750034: ITGA2B (biochemical pActivity 7.77); ITGB3 (biochemical pActivity 7.77)
SDZ GPI 562: ITGA2B (biochemical pActivity 7.82); ITGB3 (biochemical pActivity 7.82)
L-767679: ITGA2B (biochemical pActivity 7.87); ITGB3 (biochemical pActivity 7.87)
L-756568: ITGA2B (biochemical pActivity 7.89); ITGB3 (biochemical pActivity 7.89)
DMP-757: ITGA2B (biochemical pActivity 7.96); ITGB3 (biochemical pActivity 7.96)
RO-44-3888: ITGA2B (biochemical pActivity 8.07); ITGB3 (biochemical pActivity 8.07)
GANTOFIBAN: ITGA2B (biochemical pActivity 8.1); ITGB3 (biochemical pActivity 8.1)
RWJ 50042: ITGA2B (biochemical pActivity 8.14); ITGB3 (biochemical pActivity 8.14); F2R (biochemical pActivity 6.16)
LAMIFIBAN: ITGA2B (biochemical pActivity 8.18); ITGB3 (biochemical pActivity 8.18)
ME-3277: ITGA2B (biochemical pActivity 8.25); ITGB3 (biochemical pActivity 8.25)
LOTRAFIBAN: ITGA2B (biochemical pActivity 8.4); ITGB3 (biochemical pActivity 8.4)
L-746233: ITGA2B (biochemical pActivity 8.44); ITGB3 (biochemical pActivity 8.44)
SKF-107260: ITGA2B (biochemical pActivity 8.48); ITGB3 (biochemical pActivity 8.48); ITGAV (biochemical pActivity 8.46)
ELAROFIBAN: ITGA2B (biochemical pActivity 8.52); ITGB3 (biochemical pActivity 8.52)
ROXIFIBAN: ITGA2B (biochemical pActivity 8.55); ITGB3 (biochemical pActivity 8.55)
XEMILOFIBAN: ITGA2B (biochemical pActivity 8.7); ITGB3 (biochemical pActivity 8.7)
L-734115: ITGA2B (biochemical pActivity 8.74); ITGB3 (biochemical pActivity 8.74)
SB-208651: ITGA2B (biochemical pActivity 8.8); ITGB3 (biochemical pActivity 8.8)
